Organism: Homo sapiens
Source: GenCC gene-disease validity submissions

Genes (1):
- A4GALT (alpha 1,4-galactosyltransferase (P1PK blood group)): definitive (autosomal recessive, ClinGen) PMID:10747952 PMID:10993874

Disease: A4GALT-related congenital disorder of glycosylation
Identifier: MONDO:0100587
